Organism: Homo sapiens
Source: Harmonizome dataset CCLE Cell Line Gene Mutation Profiles
Set type: cell line
Association: gene-cell line associations by mutation of gene in cell line
Measurement: gene mutation by hybrid capture sequencing

Genes (86):
- ABCC4 (ATP binding cassette subfamily C member 4 (PEL blood group))
- ABL2 (ABL proto-oncogene 2, non-receptor tyrosine kinase)
- ADAM17 (ADAM metallopeptidase domain 17)
- ADAM28 (ADAM metallopeptidase domain 28)
- ADGRG4 (adhesion G protein-coupled receptor G4)
- AKAP12 (A-kinase anchoring protein 12)
- BCL3 (BCL3 transcription coactivator)
- BIRC5 (baculoviral IAP repeat containing 5)
- CARD14 (caspase recruitment domain family member 14)
- CCNT1 (cyclin T1)
- CEP43 (centrosomal protein 43)
- CLTCL1 (clathrin heavy chain like 1)
- COQ8A (coenzyme Q8A)
- CSMD3 (CUB and Sushi multiple domains 3)
- CSNK2A1 (casein kinase 2 alpha 1)
- CXCL12 (C-X-C motif chemokine ligand 12)
- CYP24A1 (cytochrome P450 family 24 subfamily A member 1)
- DYRK1A (dual specificity tyrosine phosphorylation regulated kinase 1A)
- EIF4E (eukaryotic translation initiation factor 4E)
- EPHA4 (EPH receptor A4)
- EPHA6 (EPH receptor A6)
- EPHB6 (EPH receptor B6)
- ERBB4 (erb-b2 receptor tyrosine kinase 4)
- ETV1 (ETS variant transcription factor 1)
- FGFR3 (fibroblast growth factor receptor 3)
- FLI1 (Fli-1 proto-oncogene, ETS transcription factor)
- FLNA (filamin A)
- FN1 (fibronectin 1)
- FZD1 (frizzled class receptor 1)
- GRIA3 (glutamate ionotropic receptor AMPA type subunit 3)
- GRIK1 (glutamate ionotropic receptor kainate type subunit 1)
- GUCY2C (guanylate cyclase 2C)
- HMGA2 (high mobility group AT-hook 2)
- HNF1A (HNF1 homeobox A)
- HSP90AA1 (heat shock protein 90 alpha family class A member 1)
- HSP90B1 (heat shock protein 90 beta family member 1)
- ILK (integrin linked kinase)
- ITPR2 (inositol 1,4,5-trisphosphate receptor type 2)
- LIF (LIF interleukin 6 family cytokine)
- LYL1 (LYL1 basic helix-loop-helix family member)
- MAF (MAF bZIP transcription factor)
- MAML3 (mastermind like transcriptional coactivator 3)
- MAP3K14 (mitogen-activated protein kinase kinase kinase 14)
- MAP4K4 (mitogen-activated protein kinase kinase kinase kinase 4)
- MAPKBP1 (mitogen-activated protein kinase binding protein 1)
- MIEN1 (migration and invasion enhancer 1)
- MLKL (mixed lineage kinase domain like pseudokinase)
- MYH11 (myosin heavy chain 11)
- MYH9 (myosin heavy chain 9)
- MYT1 (myelin transcription factor 1)
- NACA (nascent polypeptide associated complex subunit alpha)
- NAV3 (neuron navigator 3)
- NCAM1 (neural cell adhesion molecule 1)
- NEK3 (NIMA related kinase 3)
- NOS3 (nitric oxide synthase 3)
- NOTCH4 (notch receptor 4)
- NPR1 (natriuretic peptide receptor 1)
- NR1H2 (nuclear receptor subfamily 1 group H member 2)
- NRAS (NRAS proto-oncogene, GTPase)
- PAK3 (p21 (RAC1) activated kinase 3)
- PAX3 (paired box 3)
- PCDH15 (protocadherin related 15)
- PCM1 (pericentriolar material 1)
- PDE4DIP (phosphodiesterase 4D interacting protein)
- PIK3C2G (phosphatidylinositol-4-phosphate 3-kinase catalytic subunit type 2 gamma)
- PKHD1 (PKHD1 ciliary IPT domain containing fibrocystin/polyductin)
- PPP3CB (protein phosphatase 3 catalytic subunit beta)
- PPP3R2 (protein phosphatase 3 regulatory subunit B, beta)
- PREX2 (phosphatidylinositol-3,4,5-trisphosphate dependent Rac exchange factor 2)
- PRKAA2 (protein kinase AMP-activated catalytic subunit alpha 2)
- PRKCA (protein kinase C alpha)
- PRKDC (protein kinase, DNA-activated, catalytic subunit)
- PTCH2 (patched 2)
- RAPGEF2 (Rap guanine nucleotide exchange factor 2)
- RPS6KA5 (ribosomal protein S6 kinase A5)
- SEPTIN9 (septin 9)
- TAF15 (TATA-box binding protein associated factor 15)
- TEC (tec protein tyrosine kinase)
- TNRC6B (trinucleotide repeat containing adaptor 6B)
- TP53 (tumor protein p53)
- TRPM6 (transient receptor potential cation channel subfamily M member 6)
- TRPS1 (transcriptional repressor GATA binding 1)
- TTN (titin)
- VEGFC (vascular endothelial growth factor C)
- WAS (WASP actin nucleation promoting factor)
- ZNF608 (zinc finger protein 608)

Gene list: TT2609C02
cell line derived from thyroid (Cancer Cell Line Encyclopedia)
